# nervous system process

Organism: Mus musculus
Source: Gene Ontology annotations
Aspect: biological process
Further genes annotated only to more specific terms: 2470
Evidence codes: IBA biological aspect of ancestor; IDA direct assay; IEA electronic annotation; IMP mutant phenotype; ISO sequence orthology; ISS sequence or structural similarity

An organ system process carried out by any of the organs or tissues of the neurological system.

Genes annotated directly (27):
- Abat (4-aminobutyrate aminotransferase): involved in, IMP PMID:10850552
- Adgrv1 (adhesion G protein-coupled receptor V1): acts upstream of or within, IMP PMID:11545713 | involved in, ISO
- Atg7 (autophagy related 7): acts upstream of or within, IMP PMID:16625205
- Cacna1a (calcium channel, voltage-dependent, P/Q type, alpha 1A subunit): acts upstream of or within, IMP PMID:1486501; IMP PMID:6462226
- Cacna1e (calcium channel, voltage-dependent, R type, alpha 1E subunit): acts upstream of or within, IMP PMID:17376845
- Cacnb4 (calcium channel, voltage-dependent, beta 4 subunit): acts upstream of or within, IMP PMID:1321503; IMP PMID:9293489
- Cacng2 (calcium channel, voltage-dependent, gamma subunit 2): acts upstream of or within, IMP PMID:9293489
- Chrna4 (cholinergic receptor, nicotinic, alpha polypeptide 4): acts upstream of or within, IMP PMID:17146052 | involved in, IEA; ISO
- Chrnb1 (cholinergic receptor nicotinic beta 1 subunit): involved in, IEA; ISO
- Chrnb2 (cholinergic receptor nicotinic beta 2 subunit): involved in, ISO
- Col6a1 (collagen, type VI, alpha 1): acts upstream of or within, IMP PMID:24277578
- Ddo (D-aspartate oxidase): involved in, IMP PMID:26961959; IMP PMID:35915065; IEA; ISO
- Dnajb6 (DnaJ heat shock protein family (Hsp40) member B6): involved in, IEA; ISO
- Gba1 (glucosylceramidase beta 1): acts upstream of or within, IMP PMID:17954912; IMP PMID:18346921
- Gm2a (GM2 ganglioside activator protein): acts upstream of or within, IMP PMID:9223328
- Grm7 (glutamate receptor, metabotropic 7): acts upstream of or within, IMP PMID:16204199
- Herc1 (HECT and RLD domain containing E3 ubiquitin protein ligase family member 1): acts upstream of or within, IMP PMID:28237314
- Kcnj11 (potassium inwardly rectifying channel, subfamily J, member 11): involved in, IEA; ISO
- Kcnj8 (potassium inwardly-rectifying channel, subfamily J, member 8): acts upstream of or within, IMP PMID:30315808
- Nkx1-1 (NK1 homeobox 1): acts upstream of or within, IMP PMID:17879320
- Pcsk1n (proprotein convertase subtilisin/kexin type 1 inhibitor): involved in, IDA PMID:35527562; IEA
- Psap (prosaposin): acts upstream of or within, IMP PMID:17353235; IMP PMID:9678511
- Rest (RE1-silencing transcription factor): involved in, ISS; IEA; ISO
- Rogdi (rogdi homolog): acts upstream of or within, IMP PMID:38172607
- Sarm1 (sterile alpha and HEAT/Armadillo motif containing 1): involved in, IMP PMID:17724133
- Wdr19 (WD repeat domain 19): acts upstream of or within, IMP PMID:22228095
- Wfs1 (wolframin ER transmembrane glycoprotein): involved in, ISS; IEA; ISO

Genes annotated directly: involved in, IBA (4):
- Aff1 (AF4/FMR2 family, member 1)
- Aff2 (AF4/FMR2 family, member 2)
- Aff3 (AF4/FMR2 family, member 3)
- Aff4 (AF4/FMR2 family, member 4)

Genes annotated directly: involved in, IEA (69):
Cacna1d, Chd7, Or52a20, Or52a24, Or52a33, Or52a5, Or52a5b, Or52ab2, Or52ab4, Or52ab7, Or52ac1, Or52ad1, Or52ae7, Or52ae9, Or52b1, Or52b2, Or52b3, Or52b4, Or52b4i, Or52d1, Or52d13, Or52d3, Or52e15, Or52e18, Or52e19,
Or52e19b, Or52e2, Or52e3, Or52e4, Or52e5, Or52e7, Or52e8, Or52e8b, Or52h1, Or52h2, Or52h7, Or52h9, Or52i2, Or52j3, Or52k2, Or52l1, Or52m1, Or52m2, Or52n2, Or52n20, Or52n2b, Or52n2c, Or52n3, Or52n4, Or52n4b,
Or52n5, Or52p1, Or52p2, Or52r1, Or52r1b, Or52r1c, Or52s1, Or52s19, Or52s1b, Or52s6, Or52u1, Or52w1, Or52x1, Or52z1, Or52z12, Or52z13, Or52z14, Or52z15, Pax6

Identifier: GO:0050877
Synonyms: neurological system process; neurophysiological process
Parent terms: is a system process
Child terms with annotated genes: nervous system process involved in regulation of systemic arterial blood pressure (23); regulation of respiratory gaseous exchange by nervous system process (14); sensory perception (1979); transmission of nerve impulse (87); neuronal action potential propagation (12); cognition (422); neuromuscular process (212); detection of mechanical stimulus involved in sensory perception of sound (22); cerebrospinal fluid circulation (23); chemical synaptic transmission, postsynaptic (81)
